# ARH-77

Organism: Homo sapiens
Source: Enrichr library DepMap WG CRISPR Screens Sanger CellLines 2019
Set type: genes whose CRISPR knockout reduces the fitness of a cancer cell line
Resource: https://depmap.org/

Genes (474):
ACLY, ACO2, ACSL4, ACTB, ACTR1A, ACTR3, ACTR8, ADAR, ADAT3, AGR3, AHCY, AIRIM, AK2, ALAS1, ALG13, ANKMY2, AP3B1, AP3S1, ARF1, ARFRP1, ARL1, ARPC2, ARPC3, ASH2L, ATAD1,
ATF4, ATIC, ATL2, ATP5F1C, ATP5MJ, BAK1, BAP1, BARD1, BATF, BCS1L, BLOC1S6, BNIP3, BOLA3, BRD8, BRI3, BTAF1, BTF3, BUD13, CAD, CARM1, CBFB, CCDC12, CCDC77, CCDC86, CD19,
CD3D, CDIPT, CDK2, CDS2, CENATAC, CENPT, CEPT1, CFAP20, CFAP47, CFL1, CFLAR, CHCHD3, CHKA, CHMP5, CHUK, CIAO2A, CLASRP, CLTA, CMTR1, CMTR2, CNOT1, CNOT9, COG1, COG3, COG7,
COMMD3, COPS3, COX19, COX20, COX5A, COX6B1, CRIPT, CRLS1, CSTF1, CTC1, CUL1, CWF19L2, CYCS, DAXX, DAZL, DCP2, DCPS, DEFB129, DHODH, DHPS, DICER1, DLD, DLST, DNAJC11, DNAJC9,
DNLZ, DNMT1, DPY30, DROSHA, EAPP, EBF1, EEF1G, EHMT2, EIF3H, EIF3L, EIF4G1, EIPR1, ELOF1, ELP2, EMC1, EMC2, EMC3, EMC6, EMC7, EPS15L1, ETNK1, EXOC1, EXOC5, F8A3, FAM133A,
FAM133B, FAM50A, FAM86C1P, FAM91A1, FAR2, FCHO1, FDPS, FECH, FERRY3, FH, FIS1, FLCN, FLII, FNIP1, FNTB, FPGS, FUBP1, GABPB1, GAPDH, GART, GET3, GET4, GFPT1, GMNN, GOLGA1,
GOLT1B, GOT2, GPR107, GPSM3, GPX4, GSK3B, GTF2H2, GTF2H3, GTF2IRD2B, GTF3C3, GTF3C4, GTF3C5, GTSE1, H2AB1, H2AC12, H2AC18, H2AC7, H2BC21, H4C14, HCCS, HEPN1, HGS, HNRNPM, HSD17B12, HUS1,
HYOU1, ICE2, IDH3A, IDI1, IER3IP1, IFNA4, IFNA5, IKBKB, IKBKG, IL10RA, IMMT, IMPDH2, ING3, INO80B, INTS10, INTS15, INTS5, IPPK, IQCB1, ISCA2, ITSN2, JTB, JUNB, KANSL1, KAT7,
KDSR, KISS1, KRTAP5-5, KRTAP5-7, KRTAP9-2, LAGE3, LAMTOR1, LAMTOR2, LCE3D, LCMT1, LGALS7B, LILRA6, LLPH, LSM10, LTF, MAGED4, MAGED4B, MAP2K4, MAP3K7, MAU2, MBTPS1, MBTPS2, MCMBP, MED12, MED29,
METTL15, METTL3, MGAT1, MIOS, MIS18A, MIS18BP1, MMGT1, MPHOSPH6, MPHOSPH8, MRE11, MRPL10, MRPL17, MRPL19, MRPL23, MRPL37, MRPL39, MRPL41, MRPS11, MRPS18A, MRPS25, MTHFD1, MVD, MYBL2, NAA25, NAA38,
NACA, NAE1, NAMPT, NASP, NBAS, NCOA6, NDC1, NDE1, NDRG3, NEK1, NELFA, NELFE, NFYB, NHLRC2, NMNAT1, NMT1, NOC3L, NOP53, NOP9, NSMCE1, NSMCE2, NSMCE3, NUCKS1, NUMA1, NXF2,
OGDH, OIP5, OLA1, ORC3, ORC5, PA2G4, PAF1, PAX5, PCYT2, PDCD2, PDCD5, PEDS1, PEDS1-UBE2V1, PEX1, PEX13, PFAS, PFN1, PGS1, PHGR1, PICALM, PITPNB, PLA2G10, PNISR, PNKP, POLR1D,
POT1, PPA2, PPP1CA, PPP2CA, PPP2R2A, PPP2R3C, PPP3CB, PPP4R2, PRKRIP1, PRP4K, PRPF39, PTMS, PTPA, RAB14, RAB18, RAB1A, RAB1B, RAB5C, RAB6A, RAD9A, RANBP1, RANBP2, RBM10, RBM15, RBPJ,
RBSN, RER1, RFK, RGP1, RGS13, RIC1, RNASEK, RNF103-CHMP3, RNF168, RNF31, RNF40, RPAIN, RPL10, RPP25L, RPS19BP1, RRAGA, RRAGC, RRP36, RTCB, SARS2, SASS6, SCAF1, SCAP, SCGB1C1, SDHB,
SDHD, SELENOI, SELENOT, SETD5, SFSWAP, SH3GL1, SLC20A1, SLC25A25, SLC25A40, SLC7A1, SLITRK2, SMS, SNAPIN, SNRNP48, SNRPC, SNX1, SNX6, SP110, SPANXA2, SPRING1, SREBF2, SRSF6, SSBP1, STRIP1, SUCLA2,
SUGT1, SUMO2, SUPT4H1, SURF6, SVBP, SYK, TACC3, TADA2A, TAF2, TAF8, TAFAZZIN, TAMM41, TBC1D23, TBCE, TBP, TCEAL3, TELO2, TFAM, TFDP1, TGFBRAP1, THOC6, TIMM29, TIMM50, TIPRL, TKT,
TMEM167A, TMSB4X, TMX2, TOMM20, TPI1, TPRKB, TRA2B, TRAF6, TRAPPC13, TRMT6, TRMT61A, TRPM7, TSC2, TSEN34, TSEN54, TTC4, TUBG2, TYMS, UBA3, UBXN4, UCHL5, UGT1A5, UNC50, UPK3BL1, UQCR11,
UQCRC1, UQCRC2, UQCRQ, UROD, UROS, USP18, USP7, USP8, UTP23, UVRAG, VBP1, VCX2, VDAC2, VMA12, VMA21, VMA22, VPS16, VPS29, VPS35, VPS36, VPS37A, VPS41, VPS45, VPS50, VPS51,
VPS52, VPS53, VPS54, VPS72, VPS8, WAC, WBP1, WDR24, WDR46, WDR7, WNK1, XPO5, XRCC2, XRN1, YEATS4, YWHAE, YY1, ZCRB1, ZFAT, ZMAT5, ZNF143, ZNF181, ZNF431, ZNF486
